# 3'-5'-DNA exonuclease activity

Organism: Nakaseomyces glabratus CBS 138
Source: Gene Ontology annotations
Aspect: molecular function
Evidence codes: IEA electronic annotation

Catalysis of the sequential cleavage of mononucleotides from a free 3' terminus of a DNA molecule.

Genes annotated directly (1):
- CAGL0M11220g: enables, IEA

Identifier: GO:0008296
Synonyms: 3'-5' exodeoxyribonuclease activity; 3'-5'-exodeoxyribonuclease activity
Parent terms: is a 3'-5' exonuclease activity; is a DNA exonuclease activity, producing 5'-phosphomonoesters
